POU3F4 (POU class 3 homeobox 4)
Homo sapiens, ChEA3 tissue library, hematopoietic

Content: genes co-expressed with the factor in samples of this tissue

Co-expressed genes (300):
BORCS8P1, MRPL48P1, SMARCE1P6, RP11-460N20.4, C21orf91, PIGS, TMEM253, ZNF418, STAMBP, ZNF107, HMGB1P22, URGCP-MRPS24, RP11-666A8.11, GID8, PISD, PLEKHG4B, RPS4XP15, HMGN2P6, RPL3P13, RPL12P44, HMGN2P3, TNPO1, AC105402.2, RBMXP4, RPS3AP12,
CXorf38, HMGB1P38, APTX, RP11-903H12.5, RPSAP13, UBA52P3, AC079807.3, MTFR1L, ZNF461, RRP1B, CCNG2, ADAR, DNAJB4, RP11-90H3.1, DHX40P1, MTG2, LCMT1, RP1-128O3.6, KHDC4, NACAP2, RPL26P9, ANKRD37, ZNF595, GAPDHP14, RP11-19N8.2,
RPL12P32, VPS26C, MRPL48, RPL32P9, RP11-419L20.2, ADO, COX20P1, DDX3Y, STX8, FCHSD2, TAFA5, AC104534.3, RP11-381O7.3, KIF20B, SFR1, CIPC, RP11-296O14.1, AL022237.3, RP11-1094M14.1, RP11-109F19.1, RP11-782E2.2, PTP4A1P5, CDCA4P2, BRWD1P3, CTD-3216D2.4,
RP11-774G5.1, AC068657.2, PIN1P1, IL38, EEF1AKMT3, PPA2, GAPDHP36, RP11-350G24.2, HSPE1P20, RP11-561N12.2, CTD-2213F21.1, PCGF1, ARHGEF25, RP11-465K4.4, LL22NC03-84E4.13, RP1-161C16.1, TERF1P1, RP11-95I19.2, NPM2, EEF1GP4, HSPE1P2, RP11-187E13.3, HNRNPLP2, CTB-75G16.1, FLYWCH2,
RP11-244J10.1, GLDC, RPUSD1, RARRES2P8, TCEAL7, RP11-574E24.3, RPS6KA5, RP11-69M1.4, AF146191.1, VN1R65P, OFD1P8Y, ZFYVE28, CTA-85E5.6, EGLN3, TUB, EDC4, RP11-685B14.1, RP11-346C16.4, SERBP1P4, ACY1, PLOD1, NRTN, RP11-288G3.4, HMGB1P29, DUX4L4,
CEP164, RP11-568K15.1, EIF4A2P5, RPL26P3, RARRES2P4, NIN, RPL5P6, RPS23P10, TVP23B, AC000089.3, VSX1, NPTX1, AC092580.1, SHQ1, TOM1L1, CTC-359D24.3, RANBP3L, RAC2, TUBA8, CRELD1, KAT6B, LRRC57, ELOF1, MFF, CTD-2290C23.2,
CTA-242H14.1, GTF2IP3, RPS7P4, FEM1B, ZIC5, OFD1P15Y, AC108938.3, CACNA1G, AC073072.7, MYMK, CHST13, CALM1P2, CCDC142, ADGRG6, CLSPN, SLC19A2, WDR70, RPL12P6, RBMY2FP, RP11-552F3.12, ETFRF1, AC005019.2, RP11-412B14.2, DROSHA, NPM1P26,
TCEAL9, C20orf141, SLC25A22, APOBEC3D, RP5-1097F14.1, AC006960.5, ZNF584, FUBP3, TDRD1, MEIS1, C1QL1P1, RP11-18M17.1, ITPK1, RP11-162A23.5, TLCD5, ERGIC3, NHLH2, MED22, POLR3GL, RBM8B, AC096664.1, RP11-630I5.1, EEF1A1P33, C2orf69P1, POTEM,
RP11-146N23.1, PSMA4, AL662852.1, AL929561.1, BX248413.1, CR388407.1, CR547123.1, CR933783.1, RPS14P8, ANP32BP1, MMP13, CTD-2073O6.1, NPDC1, CORT, RP11-477G18.1, UBE3B, RASEF, CD2AP, GRPR, NAPSA, TTC13, MINDY2, MTX3, AC129778.2, RPS15AP17,
LRATD2, USP46, RPS26P28, TMPRSS4, MDS2, FLRT2, ZNF165, RP5-1099C19.2, MAP7, AC004158.1, DNAJC2, RP11-123N4.4, RP3-412A9.12, ZNF615, RP11-64K12.1, NT5C3A, GLYATL2, OR10V3P, VCPKMT, NHLRC3, ANAPC13, CNOT11, C1orf162, GTF2IP11, SSU72P6,
MAP3K7CL, EGFEM1P, RP11-264F23.1, TMEM191C, DNAJC19, MYH4, ACSBG1, TESMIN, IDE, TMEM121, FAM151A, SERBP1P2, SLU7, SERPINB11, WASHC2A, CRYGEP, UBAP2L, TULP1, ULK4P1, VPS35P1, LDHAL6A, LINC01347, ERO1A, OLIG3, FAR2P2,
PIGL, GPC5, RPP38, PNPO, ATP1B4, RPL7P24, TMEM255B, RP11-435F13.2, LRRC37A14P, FOCAD, RP11-43D4.2, DUSP16, RHBDD2, WWP2, RBMS2, TEKT4P2, CD34, PTPRK, RPS15AP11, CH17-78J1.1, DENR, ATP6AP2, NRXN1, APBA1, TRIM60P9Y
